# C3orf70

Organism: Homo sapiens
Source: miEAA, NPInter mature

microRNAs (9):
- hsa-miR-613
- hsa-miR-218-1-3p
- hsa-miR-1-3p
- hsa-miR-122-3p
- hsa-miR-206
- hsa-miR-3146
- hsa-miR-380-3p
- hsa-miR-4303
- hsa-miR-665
